GTP 3',8'-cyclase activity
Escherichia coli K-12, Gene Ontology annotations

Catalysis of the reaction: GTP=(8S)-3',8-cyclo-7,8-dihydroguanosine 5'-triphosphate.

Identifier: GO:0061798
Parent terms: is a carbon-carbon lyase activity
Aspect: molecular function
Evidence codes: IBA biological aspect of ancestor; IEA electronic annotation; IGI genetic interaction

Genes annotated directly (1):
- moaA (GTP 3',8'-cyclase): enables, IGI with moaC PMID:14761975; IEA; IBA
